C-22 sterol desaturase (NADPH) activity
Candida albicans SC5314, Gene Ontology annotations

Catalysis of the reaction: 5-dehydroepisterol + H+ + NADPH + O2 = ergosta-5,7,22,24(28)-tetraen-3beta-ol + 2 H2O + NADP+. This reaction is the introduction of a double bond between the C-22 and C-23 carbons of certain sterols. Also converts sitosterol and 24-epi-campesterol to stigmasterol and brassicasterol, respectively.

Identifier: GO:0000249
Parent terms: is a sterol desaturase activity
Aspect: molecular function
Evidence codes: ISS sequence or structural similarity

Genes annotated directly (1):
- ERG5 (C-22 sterol desaturase): enables, ISS PMID:10390230
